# regulation of ephrin receptor signaling pathway

Organism: Mus musculus
Source: Gene Ontology annotations
Aspect: biological process
Evidence codes: IMP mutant phenotype

Any process that modulates the frequency, rate or extent of ephrin receptor signaling pathway.

Genes annotated directly (1):
- Anks1 (ankyrin repeat and SAM domain containing 1): acts upstream of or within, IMP PMID:20100865

Further genes annotated to more specific terms (2):
- Notch1 (notch 1)
- Rbpj (recombination signal binding protein for immunoglobulin kappa J region)

Identifier: GO:1901187
Synonyms: regulation of Eph receptor signaling pathway; regulation of Eph receptor signalling pathway
Parent terms: is a regulation of signal transduction
Regulates: regulates ephrin receptor signaling pathway
Child terms with annotated genes: positive regulation of ephrin receptor signaling pathway (2)
